microRNA set: TOB1-AS1
Species: Homo sapiens
Database: miEAA, NPInter mature

microRNAs (1):
hsa-miR-27b-3p
